Transcription factor: PHO2 (Pho2p)
Species: Saccharomyces cerevisiae
Database: TFLink, small- and large-scale evidence

Targets (1115):
AAC1, AAC3, AAD10, AAD15, AAD16, AAD3, AAD6, AAT1, ABP1, ABP140, ABZ1, ACA1, ACH1, ACM1, ACO1, ACO2, ACS2, ADD37, ADE1, ADE12, ADE13, ADE16, ADE17, ADE2, ADE3,
ADE4, ADE5, ADE6, ADE8, ADH1, ADH3, ADH4, ADH5, ADH7, ADI1, ADK1, ADR1, ADY4, AEP2, AGA2, AGP1, AGX1, AHC2, AIM21, AIM25, AIM29, AIM33, AIM34, AIM4, AIM44,
AIP1, AIR1, AKR2, ALD2, ALD5, ALD6, ALG5, ALO1, ALT1, AMD1, AMD2, ANS1, APA1, APC9, APE1, APL5, APL6, APM1, APM3, APS1, APT1, AQY1, ARA1, ARA2, ARB1,
ARC1, ARC35, ARE1, ARG80, ARO10, ARO2, ARO3, ARO9, ARP2, ARP5, ARP9, ARV1, ASG7, ASI1, ASN1, ASP3-1, ASP3-2, ASP3-3, ASP3-4, ATF1, ATG19, ATG23, ATG31, ATG33, ATG34,
ATG41, ATM1, ATP1, ATP14, ATP15, ATP16, ATP19, ATP20, ATP22, ATP25, ATP7, AYR1, AYT1, BAP3, BAT2, BCH1, BDH1, BDP1, BDS1, BFA1, BFR1, BLI1, BNA1, BNA2, BNS1,
BOP2, BPT1, BRO1, BRR1, BRX1, BUB2, BUD20, BUD21, BUD22, BUD31, BUD4, BUD7, BUD9, BUL2, BUR2, BUR6, BXI1, CAF120, CAF40, CAR1, CAR2, CBK1, CBT1, CCT4, CCT5,
CCT6, CCT8, CCW12, CCW14, CDA1, CDC1, CDC14, CDC19, CDC21, CDC26, CDC28, CDC5, CEM1, CET1, CFD1, CGR1, CHA1, CIK1, CIN2, CIR1, CIR2, CIT1, CIT2, CLN3, CLU1,
CMC2, COA3, COA4, COA6, COG2, COG5, COG8, COQ11, COQ6, COX12, COX13, COX16, COX17, COX19, COX20, COX5A, COX5B, COX6, COX7, COX8, COX9, CPA1, CPR8, CPS1, CRG1,
CRH1, CRP1, CRZ1, CSC1, CSE4, CSH1, CTF19, CTF8, CTK2, CTR2, CTR3, CTR9, CTS1, CTT1, CUE5, CUP1-1, CUP1-2, CUP9, CWC21, CYC1, CYC7, CYK3, CYR1, DAL5, DAL7,
DAN1, DAP1, DBP5, DBP6, DCD1, DCP2, DCS1, DCS2, DCV1, DDR2, DDR48, DEF1, DIA4, DIF1, DIM1, DIS3, DLD1, DLD2, DLD3, DMA2, DOM34, DPL1, DPS1, DSE3, DSK2,
DUF1, DYN3, EAR1, ECM1, ECM15, ECM19, ECM38, ECM8, EDC2, EFB1, EFM2, EFM6, EFR3, EGH1, EIS1, ELC1, ELO1, ELO3, ELP3, ELP6, EMC6, EMG1, EMI1, EMP46, EMP47,
ENA1, END3, ENO1, ENO2, ENP2, EOS1, ERB1, ERG13, ERG20, ERG26, ERG27, ERG28, ERG8, ERO1, ERP2, ERP3, ERV14, ERV15, ERV2, ERV41, ESBP6, EXG1, EXG2, EXO5, FAA4,
FAR3, FAT1, FBA1, FBP1, FCF1, FCF2, FCY2, FCY21, FCY22, FDO1, FES1, FET4, FIG1, FIS1, FIT2, FLC1, FLO9, FMP16, FMP27, FMP33, FMP46, FOL1, FRE2, FRE8, FRT1,
FUN12, FUS2, FYV12, FYV6, FYV7, GAB1, GAD1, GAL10, GAL11, GAP1, GAS2, GAS3, GAS4, GCD1, GCD6, GCS1, GCV1, GCV2, GCV3, GDH2, GDH3, GDS1, GDT1, GET3, GGA2,
GID8, GIN4, GIS4, GIT1, GLD1, GLK1, GLN1, GLO4, GLR1, GMC1, GND1, GND2, GOR1, GOT1, GPA1, GPD1, GPD2, GPG1, GPH1, GPM1, GPM2, GPN3, GPR1, GPX1, GRE2,
GRX8, GSP1, GSP2, GTR1, GTT3, GUS1, GVP36, GYP8, HAA1, HAL9, HAP3, HAS1, HBS1, HEK2, HEM12, HEM13, HEM4, HHO1, HIR2, HIS1, HIS2, HIS3, HIS4, HIS5, HIS7,
HIT1, HMG1, HMS1, HMX1, HO, HOC1, HOF1, HOR7, HPA3, HPF1, HPT1, HRP1, HRT3, HSC82, HSP12, HSP150, HSP31, HSP42, HSP78, HSP82, HST4, HTB1, HUB1, HUG1, HXK2,
HXT11, HXT12, HXT17, HXT2, HXT3, HXT5, IDH1, IDP2, IDP3, IFH1, IGO1, ILV3, IMA2, IMA3, IMD1, IME2, INH1, IPI3, IPT1, IRC15, IRC22, IRC24, IRC6, ISA1, IXR1,
JJJ2, JSN1, KAR9, KCC4, KEL3, KES1, KGD2, KIN3, KIN4, KKQ8, KNS1, KRE2, KRE33, KRE5, KTR2, KTR3, KTR5, LAG1, LAG2, LCL1, LCL2, LDB18, LDS2, LEU1, LOH1,
LOT5, LPX1, LSM1, LSM4, LSM6, LSM7, LST8, LTP1, LYS20, LYS21, LYS9, MAE1, MAK11, MAK31, MAL33, MAM3, MAP2, MBF1, MBP1, MCA1, MCH4, MCM3, MCM7, MCT1, MDH1,
MDH2, MDM20, MDM35, MDM36, MDM38, MDV1, MER1, MET12, MET17, MET3, MET32, MET6, MFA1, MFA2, MGE1, MHF1, MHF2, MIC10, MIC12, MIC19, MID1, MID2, MIM1, MIT1, MKC7,
MKS1, MLH1, MLH2, MLP1, MLP2, MLS1, MMR1, MMS2, MNL2, MNN1, MNS1, MNT3, MOG1, MOT3, MPD2, MRH1, MRM1, MRM2, MRP13, MRP2, MRP49, MRPL25, MRPL27, MRPL3, MRPL39,
MRPL4, MRPS16, MRPS17, MRT4, MSA1, MSA2, MSC1, MSC6, MSH2, MSH4, MSL5, MSP1, MSS1, MTC2, MTD1, MUB1, MUP1, MVB12, MYO2, MYO5, NAB3, NAP1, NAT1, NCE103, NCL1,
NDD1, NDE2, NDI1, NDL1, NDT80, NEW1, NIT1, NMA1, NOC4, NOP1, NOP10, NOP12, NOP13, NOP58, NOP8, NOT5, NPA3, NPL3, NPL6, NPR3, NQM1, NRG2, NRT1, NSA1, NSE5,
NSG1, NTC20, NTH1, NUD1, NUF2, NUP2, NUP42, NVJ2, OAC1, OAZ1, ODC2, OLI1, OM45, OPI3, OPT2, ORC3, ORM2, OST5, OSW2, OXA1, PAC10, PAI3, PAN1, PAN5, PAP2,
PAU17, PAU3, PBA1, PBI2, PCL10, PCL9, PCT1, PDA1, PDC1, PDH1, PDR11, PDR17, PDS5, PEP12, PEP5, PER33, PET100, PET18, PEX1, PEX25, PEX27, PEX34, PFA4, PFS1, PGA1,
PGI1, PGK1, PGM1, PHB2, PHM6, PHM8, PHO11, PHO12, PHO2, PHO23, PHO3, PHO4, PHO5, PHO8, PHO81, PHO84, PHO86, PHO87, PHO89, PHO92, PIC2, PIL1, PIN4, PIR1, PIS1,
PKP1, PLB3, PMA1, PMD1, PMP1, PMP2, PMT3, PMT7, PNP1, POC4, POL30, POM33, POP1, POP2, PPM2, PPX1, PRE2, PRE5, PRE6, PRE8, PRM1, PRM2, PRM4, PRM6, PRM9,
PRO2, PRP22, PRP43, PRS4, PRY1, PSH1, PTC5, PTC7, PUB1, PUF3, PUN1, PUS2, PUS4, PUT1, PWP2, PYC1, QCR10, QCR6, QCR7, QCR8, QCR9, QDR2, QRI5, RAD23, RAD59,
RAS2, RAX1, RBL2, RCK1, RCR1, RDL1, RDS3, REC8, REH1, RET2, REX2, RFA1, RFA2, RFA3, RFC1, RFC3, RFC5, RFU1, RGM1, RHB1, RHO5, RIB4, RIB5, RIF2, RIP1,
RIX7, RKM1, RKR1, RMP1, RNA1, RNH203, RNR1, ROM1, ROX3, RPA135, RPA190, RPA49, RPC37, RPL11A, RPL13A, RPL13B, RPL15A, RPL15B, RPL1B, RPL25, RPL26A, RPL28, RPL35B, RPL36B, RPL37B,
RPL38, RPL40B, RPL41B, RPL5, RPL7A, RPL7B, RPL8A, RPL9A, RPL9B, RPN10, RPN4, RPN8, RPS11B, RPS13, RPS14B, RPS19B, RPS25A, RPS25B, RPS26B, RPS29A, RPS3, RPS30B, RPS4A, RPS6A, RPS7B,
RPS8B, RPS9B, RPT2, RQC2, RRB1, RRG1, RRN5, RRP14, RRP7, RRT15, RSC8, RSM10, RSM26, RSN1, RSR1, RTA1, RTC3, RTK1, RVB1, SAC1, SAC7, SAM1, SAM3, SAN1, SAT4,
SBP1, SCJ1, SCP1, SDH2, SDH3, SDH4, SDH6, SDO1, SEC17, SEC2, SEC26, SEC28, SEC8, SED1, SEG1, SEM1, SEN1, SEO1, SER1, SER2, SER3, SER33, SES1, SFB2, SFH5,
SFK1, SFT1, SGO1, SHC1, SHM2, SHO1, SHP1, SHS1, SHU1, SIM1, SIP18, SIS2, SKI7, SKN1, SKP2, SKS1, SLU7, SMA2, SMB1, SMD2, SMD3, SMM1, SNA3, SNC1, SND1,
SNF11, SNO1, SNO2, SNO3, SNZ1, SNZ2, SNZ3, SOL3, SOL4, SOM1, SOP4, SPC1, SPC3, SPC98, SPE2, SPE4, SPI1, SPL2, SPO1, SPO19, SPO21, SPO77, SPT21, SPT5, SPT7,
SRB6, SRF1, SRM1, SRN2, SRO77, SRP1, SRP101, SRP72, SRX1, SSA1, SSB1, SSE2, SSM4, SSN3, SSP1, SSP120, SSS1, SSU1, SSZ1, STB1, STB2, STE18, STE2, STE23, STE6,
STF2, STP3, STP4, STR2, STV1, SUB2, SUE1, SUI2, SUL2, SUP45, SUR1, SUT2, SVF1, SVL3, SVP26, SVS1, SWI1, SWS2, SYM1, TAF12, TAF4, TAH18, TAL1, TAT1, TAT2,
TCB2, TCB3, TCM62, TDA10, TDA6, TDH1, TDH2, TDH3, TEA1, TEF4, TEN1, TES1, TFB2, TFB4, TFS1, THI11, THI12, THI13, THI20, THI21, THI7, THI72, TIF34, TIF4631, TIM10,
TIM11, TIM44, TIM50, TIM8, TIM9, TIP1, TIP20, TIR1, TMA10, TMA46, TMT1, TNA1, TOM6, TOM7, TOM71, TOS3, TOS6, TPA1, TPC1, TPI1, TPO1, TPO2, TPO3, TRE1, TRM1,
TRM2, TRM3, TRM44, TRM8, TRP4, TRR1, TRX1, TRX2, TRX3, TSA2, TSC10, TSL1, TSR2, TUB3, TUP1, TY1A-A, TY1A-DR3, TY1A-DR4, TY1A-DR5, TY1A-ML1, TY1A-MR1, TY1A-OR, TY1A-PL, TY1B-DR3, TY1B-DR4,
TY1B-DR5, TY1B-ML1, TY1B-MR1, TY1B-OR, TY1B-PL, TY2A-C, TY2A-DR1, TY2A-DR3, TY2A-F, TY2A-OR1, TY2A-OR2, TY2B-DR1, TY2B-DR3, TY2B-F, TY2B-OR1, TY4A-J, TYE7, TYW3, UBC11, UBC12, UBC5, UBP11, UBP7, UBP9, UBX6,
UGA1, UGA2, UGA4, UGP1, UPS2, URA1, URA10, URA3, URA4, USO1, UTP14, UTP15, UTP22, UTP4, VHR2, VID27, VMA3, VMA8, VOA1, VPS1, VPS4, VPS53, VPS60, VPS73, VTA1,
VTC1, VTC2, VTC3, VTC4, VTH2, VTS1, WHI2, WRS1, WSC4, XYL2, YAP6, YAR1, YCK1, YCS4, YDJ1, YEH1, YET2, YET3, YGK1, YGK3, YGP1, YHB1, YHC1, YHM2, YNK1,
YOP1, YOS1, YOX1, YPC1, YPK2, YPS1, YPS3, YRF1-6, YRF1-7, YRO2, YSF3, YTM1, ZPR1, ZRT1, ZWF1
